Relations of Homo sapiens RIPOR1 in curated interaction databases, through Pathway Commons

RIPOR1 interacts with ACTBL2 (BioGRID) [PMID 22863883]; APPL2 (BioGRID) [PMID 22863883]; EZH2 (BioGRID) [PMID 36517590]; FMR1 (IntAct) [PMID 31413325]; HNRNPL (BioGRID) [PMID 28611215]; MAP1LC3B (IntAct/BioGRID) [PMID 21900206]; MYO7A (IntAct/BioGRID) [PMID 27173435]; PALS1 (BioGRID) [PMID 33961781]; PDCD10 (BioGRID) [PMID 33961781]; PRKN (BioGRID) [PMID 35256949]; RHOA (IntAct) [PMID 34591642]; RIGI (BioGRID) [PMID 32513696]; SNX27 (BioGRID) [PMID 34315543]; STK24 (BioGRID) [PMID 33961781]; STK25 (BioGRID) [PMID 33961781]; STK26 (BioGRID) [PMID 33961781]; TIPARP (BioGRID) [PMID 35439318]; TOP3B (BioGRID) [PMID 35748872]; TRIM25 (BioGRID) [PMID 29117863]; TRIM67 (BioGRID) [PMID 36215168]; XPO1 (BioGRID) [PMID 26673895].